Organism: Mus musculus
Source: SMPDB, Enrichment Map gene sets
Note: members projected from human orthologs

Genes (9):
Dpys, Cndp1, Aoc3, Dpyd, Abat, Aldh2, Gad1, Aldh6a1, Upb1

Pathway: beta-Alanine Metabolism
Identifier: SMP0000007
